Gene list: Hypovolemia
Species: Homo sapiens
Database: Enrichr library PheWeb 2019
Set type: genes mapped to variants associated with a trait
Resource: http://pheweb.sph.umich.edu/

Genes (17):
- ARL13A (ARF like GTPase 13A)
- FMOD (fibromodulin)
- PRKX (protein kinase cAMP-dependent X-linked catalytic subunit)
- SIGLEC6 (sialic acid binding Ig like lectin 6)
- FAT3 (FAT atypical cadherin 3)
- RNF144B (ring finger protein 144B)
- COL17A1 (collagen type XVII alpha 1 chain)
- SAMD12 (sterile alpha motif domain containing 12)
- KLHL1 (kelch like family member 1)
- PRELID2 (PRELI domain containing 2)
- FBXO39 (F-box protein 39)
- N4BP2 (NEDD4 binding protein 2)
- TTC7B (tetratricopeptide repeat domain 7B)
- TRAPPC9 (trafficking protein particle complex subunit 9)
- TEKT1 (tektin 1)
- ALCAM (activated leukocyte cell adhesion molecule)
- TGFBR2 (transforming growth factor beta receptor 2)
